Organism: Homo sapiens
Source: Harmonizome dataset GO Biological Process Annotations
Set type: biological process
Association: gene-biological process associations from curated gene annotations
Measurement: association by literature curation

Genes (10):
- BIRC3 (baculoviral IAP repeat containing 3)
- BIRC5 (baculoviral IAP repeat containing 5)
- BIRC2 (baculoviral IAP repeat containing 2)
- XIAP (X-linked inhibitor of apoptosis)
- NLRC4 (NLR family CARD domain containing 4)
- BCL2L12 (BCL2 like 12)
- BIRC8 (baculoviral IAP repeat containing 8)
- NOL3 (nucleolar protein 3)
- NAIP (NLR family apoptosis inhibitory protein)
- BIRC7 (baculoviral IAP repeat containing 7)

Gene set: inhibition of cysteine-type endopeptidase activity involved in apoptotic process
Any process that prevents the activation of an inactive cysteine-type endopeptidase involved in an apoptotic process. (Gene Ontology, GO_1990001)
Link: http://amigo.geneontology.org/amigo/term/GO:1990001
